Gene set: abnormal brain white matter morphology
Species: Mus musculus (genes given as human orthologs)
Database: Harmonizome dataset MPO Gene-Phenotype Associations
Description: any structural anomaly of the regions of the brain that are largely or entirely composed of myelinated nerve cell axons and contain few or no neural cell bodies or dendrites (Mammalian Phenotype Ontology, MP_0008026)
Link: http://www.informatics.jax.org/searches/Phat.cgi?id=MP:0008026
Set type: phenotype
Association: gene-phenotype associations from phenotyping studies of knockout mice
Measurement: association by various assays depending on phenotype

Genes (140):
FYN ULK4 HSF1 NAPA LHX5 PEX2 LRP2 CASP9 ATRN WNT1 TUBB2B TTL DRAXIN NR2F1 MSX1 TUBB3 PURA CLIP2 ATCAY ROBO1 NR2E1 ZDHHC17 AKT3 ZIC2 NOS2
PAX2 FZD3 USP14 PLXNA4 TMEM67 CANX ARX DCLK1 ARHGAP5 CD81 ABI2 MID1 EPHA4 NTN1 EFNB2 MAN2C1 PRNP SRGAP3 KLF7 ROBO3 SLC12A6 TOR1A CAV1 GFAP KCNN2
APP NPC1 ENAH ZNF423 VAX1 HTT TSKU MARCKS GALC RPGRIP1L COMMD3-BMI1 CERS2 PAX6 EMX2 PSAP FGFR2 PRDM8 NFIA MARCKSL1 MARCHF7 EPHB2 SOX2 WASF1 SLC17A5 GLI3
NRP1 EFNB1 NRP2 SOX3 EPHB1 CTNNB1 EN1 HSPA5 CACNB3 EIF2B5 KIF1B AP4E1 MAPK8IP3 ZDHHC13 HESX1 DCC CLCN2 CABLES1 ARHGAP35 MAP1B EMX1 SEMA3B CELSR3 GAP43 CDK5R1
ISLR2 PTPN9 NPAS3 AP3B1 NMNAT2 DHCR7 ANK2 NDST1 SEMA3F BHLHE22 WDR47 GJC2 SUZ12 LYNX1 FOXC1 CNTNAP2 EIF4H PLA2G6 PFDN1 VANGL2 CHD7 ATOH7 PLP1 ARSA ROBO2
ITSN1 EBF1 ATR FGF2 MAP3K12 MYCBP2 MSI1 NFIB FEZF2 KLC1 NFIX QKI TERT NIPBL FBXO45
